Organism: Homo sapiens
Source: Enrichr library Rare Diseases AutoRIF Gene Lists
Set type: genes associated with a disease
Resource: https://amp.pharm.mssm.edu/geneshot/

Genes (21):
- ANKRD11 (ankyrin repeat domain 11)
- BRAF (B-Raf proto-oncogene, serine/threonine kinase)
- C2 (complement C2)
- C3 (complement C3)
- CAST (calpastatin)
- GNAS (GNAS complex locus)
- HDAC8 (histone deacetylase 8)
- HRAS (HRas proto-oncogene, GTPase)
- KDM6A (lysine demethylase 6A)
- KRAS (KRas proto-oncogene, GTPase)
- MAP2K1 (mitogen-activated protein kinase kinase 1)
- MOS (MOS proto-oncogene, serine/threonine kinase)
- NRAS (NRAS proto-oncogene, GTPase)
- PQBP1 (polyglutamine binding protein 1)
- PTER (phosphotriesterase related)
- PTPN11 (protein tyrosine phosphatase non-receptor type 11)
- RAF1 (Raf-1 proto-oncogene, serine/threonine kinase)
- RIT1 (Ras like without CAAX 1)
- SOS1 (SOS Ras/Rac guanine nucleotide exchange factor 1)
- TG (thyroglobulin)
- ZEB2 (zinc finger E-box binding homeobox 2)

Gene list: Mental retardation short stature unusual facies
